# MBD2 (methyl-CpG binding domain protein 2)

Organism: Homo sapiens
Source: ChEA3 tissue library, osteoblast
Content: genes co-expressed with the factor in samples of this tissue

Co-expressed genes (300):
RP11-1012A1.4, SNRPFP1, RP11-51F16.8, AC009302.2, CKS1BP3, CTC-512J14.7, ASNSP4, HMGN2P23, RP11-481E4.1, RP3-437C15.1, AC243587.1, HMGN2P5, HMGN2P3, SPTLC1P1, GS1-184P14.2, ATP5MGP2, RPS20P24, GAPDHP70, RP11-761N21.2, PPP1R14BP3, AC079922.2, RP11-713H12.1, RWDD4P2, RP11-681N23.1, RP11-334L9.1,
KRT18P10, RPS26P34, RPL36AP39, RELN, RP11-474G23.1, SKINT1L, MTND5P11, RPL18AP3, EIF4HP1, CTD-2369P2.12, RP11-212D19.4, RP11-402P6.12, CTB-63M22.1, RP11-436H11.1, RPL6P27, RP11-430C1.2, RPL36AP15, AC024592.12, EEF1A1P5, RPS20P2, LDHAP4, SNRPEP4, RPL3P4, RP11-447L10.1, RPL23AP59,
ITGB1P1, RPS26P28, CTD-2342I9.1, AC104843.3, EVX1, MTATP6P1, FDX1P1, EEF1A1P16, RPL12P32, CTD-2244C20.1, RP11-85G20.2, MTND2P9, RP11-234A1.1, RHOT1P3, JSRP1, ATXN2, AC022210.2, POTEKP, RPS4XP20, RP3-507I15.1, RPS16P9, RP1-317E23.6, RP11-261C10.7, CYTIP, GAPDHP71,
RP11-566K11.2, RP11-819M15.2, RP11-507E23.1, RPS4XP11, GNRHR2P1, SPDYE5, RPS26P6, SRP9P1, AC009336.19, RP11-347C12.1, RPS4XP22, MTRNR2L7, NKX2-2, RP11-231C14.4, RP11-193H5.2, RP11-104D3.2, MYADM, TXNDC15, ACTG1P14, ATP6V1G2-DDX39B, TCEA1P2, GAPDHP38, RP11-244H3.4, MTCYBP18, NUS1P1,
LDHAP7, NDUFC2-KCTD14, RPS20P22, MTCO1P18, EIF3IP1, BARX1, AC092642.1, RP11-555K2.2, EEF1A1P11, SCUBE3, RP11-665C16.9, RPL26P31, GAPDHP63, RPL12P38, AC098817.5, CTD-2014N11.1, DUXAP6, MTND1P27, OR4F2P, RP11-197O8.1, E2F6P2, RP11-216N21.1, AP000275.64, RP11-272G22.3, RP11-504E21.1,
RPL23AP12, SLC25A20P1, LAPTM4BP2, RP11-420O16.2, ANO3, RP11-757O6.4, NPIPA2, HVCN1, OR51J1, SDHDP2, CES1P1, NPIPB11, RP11-164C12.1, LSM12, UQCRHL, TIMCCP1, AP000619.6, TERF1P4, PTMAP5, MYPN, OLA1P1, RP11-5O23.1, RPS2P48, RAC2, PRELID3BP5,
NBEAL1, NPM1P21, HNRNPA1P42, AC006486.9, TECRP1, HMGN2P7, FEM1AP1, PSMD12P1, AC011933.2, BNIP3P1, RP11-1046B16.1, NPIPA7, RP11-544O24.2, MAPK1IP1L, ZNF725P, TYW1, RP11-629P16.1, MTND5P12, RPS4XP8, CNOT4, RP11-166B2.1, HOXD4, AC006011.4, RP11-330L19.1, CALM2P2,
RP11-255I10.1, HMGN2P38, RPL12P4, ARHGAP42P2, NPIPB3, RPSAP46, NFIC, CYCSP1, AC025750.5, NIFKP2, SLC7A13, RP11-141P6.1, EEF1A1P25, RP11-269C4.1, AC104634.3, RPS26P15, NLGN1, RP4-764D2.1, KLF7, CTD-3074O7.11, LLNLF-176F2.1, KLHL2P1, LSM12P1, HNRNPA1P52, HOXD8,
RP11-259P15.3, ANXA2P3, LDHAP5, RP11-973N13.2, GAPDHP69, RP11-598P20.5, CUL4B, MTCO1P22, BIVM-ERCC5, RCN3, PFN1P1, RPL36P16, CTC-273B12.7, RPL23AP58, SPDYE6, NBPF7P, RPS4XP3, MTND5P13, UBE2V1P5, AC009487.6, RP11-445P17.5, NPM1P31, AQP7P1, GAPDHP28, RP1-179P9.3,
RP11-386G11.11, FGF7P1, RPGRIP1L, RP11-134F2.8, MORF4, YBX1P2, RNASET2, HNRNPCL1, AC073072.7, NPM1P18, KRTAP1-5, MTND4P12, MTND6P18, TRIM39-RPP21, LIX1L, SNX19P3, AC011530.4, AC096582.9, COX20P1, RP11-307L3.2, NAP1L1P3, ACTG1P16, MBNL2, RPS2P28, ACTBP1,
RP11-756P10.3, TRH, AGPAT3, CTD-3148I10.9, OR51M1, RP11-12M9.4, PTPN18, AP000295.9, EEF1A1P22, AC072061.2, RP11-324J13.1, SMAP2, ABCC11, RP5-961K14.2, RP11-641D5.1, FTH1P16, YBX1P10, RAD21L1, MTND4LP30, PPP2R3A, MTND2P29, RPS26P11, TENT4B, SERBP1P5, ARID5B,
AC003006.7, BMS1P15, TINAGL1, KB-226F1.4, EEF1A1P29, RPSAP5, RP11-47A17.2, AGAP12P, KRT34, RP11-51L5.3, RP11-112N23.1, RP11-644F5.10, RP11-651P23.4, SLC25A5P2, MTCO1P40, XXBAC-BPG248L24.12, RP11-713C19.1, RPL12P15, ACTG1P11, ACTG1P2, CCNB1IP1P1, ZNF423, CALM3, RPL36AP13, PPIAL4A
